Organism: Rattus norvegicus
Source: Rat Genome Database disease ontology annotations
Further genes annotated only to more specific terms: 932
Evidence codes: IMP mutant phenotype; ISO sequence orthology; ISS sequence or structural similarity

Genes annotated directly (110):
- Otof (otoferlin): ISO from ClinVar PMID:19250381
- Abca1 (ATP binding cassette subfamily A member 1): ISO from ClinVar PMID:20093111
- Dpyd (dihydropyrimidine dehydrogenase): ISO from ClinVar PMID:10071185
- Dnase1l3 (deoxyribonuclease 1L3): ISO from ClinVar PMID:25741868
- Ccnb1 (cyclin B1): ISO PMID:19666607
- Mad1l1 (mitotic arrest deficient 1 like 1): ISO PMID:11423979
- Cplane1 (ciliogenesis and planar polarity effector complex subunit 1): ISO from ClinVar PMID:25741868
- Bcl11b (BCL11 transcription factor B): ISO from CTD PMID:17941976
- Tcof1 (treacle ribosome biogenesis factor 1): ISO from ClinVar PMID:25741868
- Nras (NRAS proto-oncogene, GTPase): ISO from CTD PMID:9205081
- Acot9 (acyl-CoA thioesterase 9): ISO from ClinVar PMID:25741868
- Piga (phosphatidylinositol glycan anchor biosynthesis, class A): ISO from ClinVar PMID:10087994
- P3h1 (prolyl 3-hydroxylase 1): ISO from ClinVar PMID:25741868
- Ikzf1 (IKAROS family zinc finger 1): ISO from CTD PMID:11980663
- Abl2 (ABL proto-oncogene 2, non-receptor tyrosine kinase): ISO from ClinVar PMID:23842646
- Hspg2 (heparan sulfate proteoglycan 2): ISO from ClinVar PMID:28492532
- Dbh (dopamine beta-hydroxylase): ISO from ClinVar PMID:11857564
- Cntnap2 (contactin associated protein 2): ISO from ClinVar PMID:18414213
- Mlh1 (mutL homolog 1): ISO from CTD PMID:15700306
- Chd4 (chromodomain helicase DNA binding protein 4): ISO PMID:25407497
- Rab3gap2 (RAB3 GTPase activating non-catalytic protein subunit 2): ISO from ClinVar PMID:25741868
- Stat3 (signal transducer and activator of transcription 3): ISO from ClinVar PMID:24797340
- Atm (ATM serine/threonine kinase): IMP PMID:27895165; IMP PMID:28007901
- Ppib (peptidylprolyl isomerase B): ISO from ClinVar PMID:25741868
- Ndufs4 (NADH:ubiquinone oxidoreductase subunit S4): ISO from ClinVar PMID:28492532
- Pafah1b2 (platelet-activating factor acetylhydrolase 1b, catalytic subunit 2): ISO PMID:11983068
- Map3k7 (mitogen activated protein kinase kinase kinase 7): ISO from ClinVar PMID:28492532
- Dbt (dihydrolipoamide branched chain transacylase E2): ISO from ClinVar PMID:25741868
- Fancg (FA complementation group G): ISO from ClinVar PMID:11093276
- Pten (phosphatase and tensin homolog): ISO from CTD PMID:22287727; ISO from ClinVar PMID:26845104
- Lct (lactase): ISO from ClinVar PMID:25741868
- Dnajc13 (DnaJ heat shock protein family (Hsp40) member C13): ISO from ClinVar PMID:25393719
- Pon1 (paraoxonase 1): ISO from CTD PMID:22800774
- Sp110 (SP110 nuclear body protein): ISO from ClinVar PMID:25741868
- Trappc9 (trafficking protein particle complex subunit 9): ISO from ClinVar PMID:25741868
- Cpt1a (carnitine palmitoyltransferase 1A): ISO from ClinVar PMID:28492532
- Mir155 (microRNA 155): ISS from MouseDO
- Cdkn2a (cyclin-dependent kinase inhibitor 2A): ISO from CTD PMID:9488045
- Ttn (titin): ISO from ClinVar PMID:24033266
- Irf4 (interferon regulatory factor 4): ISO from ClinVar PMID:27993330
- Clcn2 (chloride voltage-gated channel 2): ISO from ClinVar PMID:25741868
- Ptgs1 (prostaglandin-endoperoxide synthase 1): ISO from ClinVar PMID:25741868
- Plod3 (procollagen-lysine, 2-oxoglutarate 5-dioxygenase 3): ISO from ClinVar PMID:25741868
- Fancd2 (FA complementation group D2): ISO from ClinVar PMID:17436244
- Whrn (whirlin): ISO from ClinVar PMID:24033266
- Psmb9 (proteasome 20S subunit beta 9): ISO PMID:17609424
- Tp53 (tumor protein p53): ISO from ClinVar PMID:10411893; ISO from CTD PMID:19258306
- Rars2 (arginyl-tRNA synthetase 2, mitochondrial): ISO from ClinVar PMID:25741868
- Nsd2 (nuclear receptor binding SET domain protein 2): ISO from ClinVar PMID:23823660
- Cd274 (CD274 molecule): ISO from CTD PMID:28736328
- Tsc2 (TSC complex subunit 2): ISO from ClinVar PMID:24033266
- Sec63 (SEC63 protein translocation regulator): ISO from ClinVar PMID:25741868
- Snx10 (sorting nexin 10): ISO from ClinVar PMID:25741868
- Notch1 (notch receptor 1): ISO from CTD PMID:18798262
- Map3k6 (mitogen-activated protein kinase kinase kinase 6): ISO from ClinVar PMID:25741868
- Ephx1 (epoxide hydrolase 1): ISO from CTD PMID:11406608
- Pdha1 (pyruvate dehydrogenase E1 subunit alpha 1): ISO from ClinVar PMID:25741868
- Flt4 (Fms related receptor tyrosine kinase 4): ISO from ClinVar PMID:25741868
- Lss (lanosterol synthase): ISO from ClinVar PMID:17576681
- Tnfrsf9 (TNF receptor superfamily member 9): ISO from ClinVar PMID:16199547
- Card9 (caspase recruitment domain family, member 9): ISO from ClinVar PMID:25741868
- Ppp1r9b (protein phosphatase 1, regulatory subunit 9B): susceptibility, ISO PMID:21670604
- Nup205 (nucleoporin 205): ISO from ClinVar PMID:25741868
- Sox4 (SRY-box transcription factor 4): ISO PMID:15231650
- Ogg1 (8-oxoguanine DNA glycosylase): ISO from CTD PMID:17441966
- Twf1 (twinfilin actin-binding protein 1): ISO from CTD PMID:19783987
- Dctn1 (dynactin subunit 1): ISO from ClinVar PMID:19506225
- Rac2 (Rac family small GTPase 2): ISO from CTD PMID:19783987
- Atm<em1Kyo>: IMP PMID:28007901
- Cdkn2b (cyclin-dependent kinase inhibitor 2B): ISO from CTD PMID:9488045
- Snrpe (small nuclear ribonucleoprotein polypeptide E): ISO from ClinVar PMID:25741868
- Phgdh (phosphoglycerate dehydrogenase): ISO from ClinVar PMID:25741868
- Ddx3x (DEAD-box helicase 3, X-linked): ISO from ClinVar PMID:25741868
- Hadhb (hydroxyacyl-CoA dehydrogenase trifunctional multienzyme complex subunit beta): ISO from ClinVar PMID:25741868
- Atm<m1Kyo>: IMP PMID:27895165
- Hmga1 (high mobility group AT-hook 1): ISS from MouseDO
- Pgm2 (phosphoglucomutase 2): ISO from ClinVar PMID:25741868
- Tlr3 (toll-like receptor 3): ISO from ClinVar PMID:25741868
- Malt1 (MALT1 paracaspase): ISO PMID:10523859
- Recql4 (RecQ like helicase 4): ISO from ClinVar PMID:17576681
- Kras (KRAS proto-oncogene, GTPase): ISO from CTD PMID:9205081
- Pex10 (peroxisomal biogenesis factor 10): ISO from ClinVar PMID:19127411
- Chek2 (checkpoint kinase 2): ISO from ClinVar PMID:10617473
- Rpl11 (ribosomal protein L11): susceptibility, ISO PMID:26489471
- Aldh18a1 (aldehyde dehydrogenase 18 family, member A1): ISO from ClinVar PMID:25741868
- Atl1 (atlastin GTPase 1): ISO from ClinVar PMID:25741868
- Hspa1a (heat shock protein family A (Hsp70) member 1A): treatment, IMP PMID:11781660
- Csde1 (cold shock domain containing E1): ISO from ClinVar PMID:28492532
- Mvk (mevalonate kinase): ISO from ClinVar PMID:16835861
- Ptger4 (prostaglandin E receptor 4): ISO from CTD PMID:19075289
- Sbds (Sbds, ribosome maturation factor): ISO from ClinVar PMID:12496757
- Mtr (5-methyltetrahydrofolate-homocysteine methyltransferase): ISO from CTD PMID:16799656
- Nfkb2 (nuclear factor kappa B subunit 2): ISO from ClinVar PMID:24033266
- Sos1 (SOS Ras/Rac guanine nucleotide exchange factor 1): ISO from ClinVar PMID:10675333
- Dhodh (dihydroorotate dehydrogenase): ISO from ClinVar PMID:25741868
- Ptpn11 (protein tyrosine phosphatase, non-receptor type 11): ISO from ClinVar PMID:11704759
- Mir143 (microRNA 143): ISO from CTD PMID:28736328
- Mthfr (methylenetetrahydrofolate reductase): ISO from CTD PMID:16799656
- Pomt1 (protein-O-mannosyltransferase 1): ISO from ClinVar PMID:18414213
- Brwd3 (bromodomain and WD repeat domain containing 3): ISO from ClinVar PMID:25741868
- Ercc6 (ERCC excision repair 6, chromatin remodeling factor): susceptibility, ISO PMID:11238917
- Prkcd (protein kinase C, delta): ISO from ClinVar PMID:11976687
- Aars2 (alanyl-tRNA synthetase 2, mitochondrial): ISO from ClinVar PMID:28492532
- Ap5z1 (adaptor related protein complex 5 subunit zeta 1): ISO from ClinVar PMID:25741868
- Dock8 (dedicator of cytokinesis 8): ISO from ClinVar PMID:28492532
- Wdr36 (WD repeat domain 36): ISO from ClinVar PMID:25741868
- Mecr (mitochondrial trans-2-enoyl-CoA reductase): ISO from ClinVar PMID:25741868
- Cep63 (centrosomal protein 63): ISO from ClinVar PMID:18414213
- Uchl1 (ubiquitin C-terminal hydrolase L1): ISO from ClinVar PMID:25741868
- Rela (RELA proto-oncogene, NF-kB subunit): ISO PMID:9047386

Genes annotated directly: ISO from ClinVar (661):
Abca12 Abcb10 Abcb8 Abcg2 Abtb1 Acat2 Acbd6 Acox3 Actb Acy3 Adam18 Adam19 Adam2 Adamts12 Adamts16 Adamts6 Adck1 Adck2 Add1 Adgrg1 Adgrl3 Adgrv1 Aff2 Aff3 Agbl3
Ago3 Agpat2 Akap9 Als2cl Ank3 Ankmy1 Ankmy2 Ankrd34a Ankrd55 Ankrd7 Anxa5 Aox1 Ap1m1 Ap2b1 Ap3b1 Apol9a Appl1 Arel1 Arhgap15 Arhgap18 Arhgef33 Arhgef37 Arid1b Arpc1a Ascc3
Aspm Atad2b Atf7ip2 Atic Atp5mc3 Atp6v0e1 Atp9b Atxn3 Aurkb Bag4 Bag6 Batf3 Baz2b Bbs5 Bclaf1 Bean1 Best4 Bet1 Bin3 Bltp1 Brat1 Brca1 Brd2 Brf2 Bst1
Btf3 Btg2 C1h9orf85 C5h6orf163 Ca8 Cacna2d3 Cacnb1 Cadm3 Camk1g Camta2 Capg Capn9 Capza1 Catspere Ccdc125 Ccdc154 Ccdc167 Ccdc50 Ccdc66 Ccdc7b Ccdc82 Ccdc85a Ccdc93 Ccnc Ccne2
Ccnt1 Ccnt2 Ccz1 Cd2ap Cd74 Cd81 Cd83 Cd96 Cdc14a Cdc42ep3 Cdc50a Cdk18 Cds1 Celsr3 Cep192 Cep44 Cep95 Ces5a Cfap206 Cfap68 Chlsn Chm Cip2a Clasp2 Clasrp
Clcnka Cmip Cnn3 Cnot9 Cntln Cntrl Col14a1 Col16a1 Col22a1 Col6a5 Col7a1 Commd10 Copg2 Cpz Cracd Crtc2 Csnk1g1 Ctso Cul7 Cul9 Cwc25 Cxcl1 Cxcl3 Cyb5d2 D2hgdh
Dapk1 Dctn4 Ddrgk1 Ddx21 Ddx46 Ddx5 Defb30 Dennd2a Dennd3 Dgka Dgkb Diaph1 Dlg5 Dmd Dnah14 Dnah6 Dnah8 Dnaja1 Dnajc10 Dock11 Dpp7 Dpy19l1 Drosha Dus3l Dusp2
Dzip1l Ebf1 Echdc2 Eef1a1 Egfl7 Eif2b4 Eif4a2 Eif4ebp1 Eif4g1 Elapor1 Ell2 Ell3 Elmod3 Elp1 Emb Emc2 Emc4 Eml6 Endov Epb41 Epb41l4a Ephb1 Ephb2 Erich1 Erlin2
Esrp1 Esrrg Fabp4 Faf1 Fam117b Fam131b Fam184b Fam91a1 Fam98a Fastkd2 Fbrsl1 Fbxo11 Fbxo28 Fbxw7 Fcgr2b Fgd5 Fhad1 Fip1l1 Fkbp15 Fkbp9 Fmnl1 Gadd45g Gca Gfral Ghdc
Gmnn Gna13 Golga5 Gpsm1 Gpsm3 Gpx1 Gramd4 Grhpr Grk4 Gsap Gtf3c1 Gtpbp1 H2az2 Hcn3 Hip1 Hmgxb3 Hnrnpa2b1 Hnrnpab Hnrnpdl Hopx Hp1bp3 Huwe1 Hycc1 Iars1 Id3
Idh1 Il22ra1 Il4i1 Imp4 Inpp4a Ints1 Ints7 Ints9 Ipo8 Ipp Irf1 Irx4 Itga1 Itpkb Itpr1 Kank1 Kat6a Kdm3b Kdm4c Kdr Kif13a Kif20a Kif20b Kif24 Klf2
Klhl12 Klhl3 Kmt2d Kpna4 Laptm4b Laptm5 Lck Lilrb4 Lmf1 Lonrf1 Lrba Lrch3 Lrp1b Lrpprc Lrrc40 Lsm8 Lta Ltb Ltbp1 Luc7l3 Ly96 M1ap Mageb3 Manba Map4k4
Map4k5 Marchf1 Marchf6 Masp2 Mast3 Mcl1 Med23 Megf6 Mepce Mesd Mettl6 Mfn2 Mfsd12 Mfsd2a Mical2 Mknk2 Mlxipl Mocs1 Morn1 Mprip Mpzl3 Mroh5 Mrpl24 Mrps21 Mrto4
Muc20 Myc Myo15b Myo3b Myo6 Mzt2 Napepld Nbas Nckap1 Ndufa1 Ndufaf3 Ndufs1 Necab1 Necab2 Nek1 Nek7 Nfkbie Nfkbiz Nipsnap2 Nkd2 Nkx2-5 Nme5 Nol6 Nol8 Nono
Npas2 Nphp4 Nr1d2 Nr3c1 Nrcam Nsd1 Ntn1 Ntn3 Nub1 Nuf2 Nup85 Nxpe3 Obscn Odr4 Ofd1 Olfml2a Osbpl3 Otud4 Otud5 Pak2 Palld Pan2 Pard6b Pax5 Pbrm1
Pbxip1 Pcnx2 Pcyox1l Pde10a Pde4dip Pde5a Pdhb Pdia5 Pdp2 Pds5a Pes1 Pfkp Phf10 Phf6 Phip Phtf2 Piezo1 Pikfyve Pim1 Pim2 Pkhd1l1 Pkp4 Plagl1 Plekha3 Plk4
Plpp1 Plrg1 Pola2 Polr3c Ppargc1b Ppil3 Ppip5k2 Ppl Ppp1r3b Ppp2r2b Ppp4r3b Prdm1 Prdm15 Prdx1 Prickle3 Prpf38b Prpf4 Prrc2a Psd3 Psmd2 Pspc1 Ptbp1 Ptcd3 Ptch1 Ptk2
Ptprc Ptprg Ptprj Pxk Qtrt1 R3hcc1 Rab6b Rabl3 Rad23b Rad52 Rad54l Rad9b Ranbp2 Rap1a Rapgef1 Rasgrp3 Rbm26 Rc3h2 Rdh13 Reck Reln Rev3l Rfc1 Rgmb Rgs1
Rhbdd1 Rimoc1 Riox2 Rnf220 Rpl29 Rps6ka1 Rps6ka2 Rps6ka6 Rptor Rrh Rrm2 Rsrc1 RT1-CE16 RT1-Da RT1-Db1 RT1-Ha Rubcn Ryr2 Sack1a Samd9 Sass6 Scml4 Scrn1 Sdc3 Sdcbp
Sdccag8 Sema4b Sema6c Serinc1 Setbp1 Setx Sfxn5 Sgk1 Sh2b2 Shisa4 Shoc1 Shroom1 Shroom4 Sidt1 Skil Slc12a1 Slc12a7 Slc16a5 Slc20a1 Slc24a2 Slc25a25 Slc27a3 Slc28a3 Slc29a2 Slc2a7
Slc30a7 Slc33a1 Slc33a2 Slc39a7 Slc3a2 Slc44a4 Slc60a1 Slc9a9 Slit3 Slmap Smap2 Smarca5 Smarcc1 Smyd5 Snx17 Snx8 Sp100 Sp140 Sp3 Spam1 Spef2 Spidr Spmip6 Spp1 Srsf5
St3gal4 St6gal1 St6gal2 Stat1 Steap2 Stmn1 Stmnd1 Strip1 Strip2 Strn3 Stt3a Sybu Syn1 Syne1 Syt17 Sytl4 Szt2 Tagap Taok1 Tap2 Tars1 Tars2 Tatdn1 Tbce Tbl1xr1
Tbxt Tcf7 Tctn3 Tecpr1 Tep1 Tet3 Tfb2m Tfdp2 Tfip11 Tgfbr1 Tgs1 Thrap3 Tia1 Tifa Timm17a Tln1 Tmem131l Tmem161a Tmem230 Tmem243 Tmem63b Tmf1 Tmsb4x Tmtc1 Tnfaip3
Tnfrsf10b Tnfrsf11b Tnfrsf14 Tnip1 Tnip3 Top2b Tor1b Tox Tp73 Trappc10 Trappc3 Trim37 Trim38 Trmt11 Trrap Tsacc Ttc21a Ttc39a Ttll5 Tuba8 Tube1 Twist1 Txlna U2surp Uba3
Ubap2l Ube2d2b Ube2e1 Ube4b Ubqln1 Ubr2 Ubr3 Ugcg Unc5b Upf1 Uqcrc1 Urb1 Usp13 Usp24 Usp9x Uvssa Vamp7 Vegfb Vps13d Vps50 Vta1 Vwa5b1 Washc5 Wdfy3 Wdr26
Wdr3 Wdr77 Wdtc1 Whr1 Wnk2 Wnt6 Xirp2 Xpo7 Xrn1 Xylb Ythdc2 Ywhaz Zdhhc2 Zdhhc4 Zeb2 Zer1 Zfand6 Zfp148 Zfp260 Zfp467 Zfp512 Zfp57 Zfp608 Zfp638 Zfp639
Zfp672 Zfp687 Zfp780b Zfp800 Zgrf1 Zhx2 Zmat1 Zmym1 Zp3 Zrsr2 Zscan26

Disease: lymphoma
A hematologic cancer that affects lymphocytes that reside in the lymphatic system and in blood-forming organs.
Identifier: DOID:0060058
Synonyms: germinoblastic sarcoma; germinoblastic sarcomas; germinoblastoma; germinoblastomas; lymphoid cancer; lymphomas
Parent terms: is a lymphatic system cancer; is a lymphoproliferative syndrome; is a hematologic cancer; is a Neoplasms by Histologic Type
Child terms with annotated genes: non-Hodgkin lymphoma (459); lymphoblastic lymphoma (3); B-cell acute lymphoblastic leukemia (112); lymphoid leukemia (863); chronic lymphocytic leukemia (669); testicular lymphoma (1); central nervous system lymphoma (20); Hodgkin's lymphoma (29); gastrointestinal lymphoma (3)
